Organism: Gallus gallus
Source: Gene Ontology annotations
Aspect: biological process
Evidence codes: IBA biological aspect of ancestor; IEA electronic annotation; ISS sequence or structural similarity

Genes annotated directly (5):
- CAPN3 (calpain 3): involved in, IEA; ISS
- CPNE1 (copine 1): involved in, IBA; IEA
- HSPB1 (heat shock protein family B (small) member 1): involved in, IEA; ISS PMID:15135047
- TRAF6 (TNF receptor associated factor 6): involved in, IEA; IBA
- UFL1 (UFM1 specific ligase 1): involved in, ISS

Genes annotated directly: involved in, IEA (7):
PBLD, ZFAND6, DAB2IP, TNIP3, SQSTM1, TNIP2, LRRC27

Genes annotated directly: involved in, IBA (6):
- ILKAP (ILK associated serine/threonine phosphatase)
- OPTN (optineurin)
- PPM1B (protein phosphatase, Mg2+/Mn2+ dependent 1B)
- TRAF1 (TNF receptor associated factor 1)
- TRAF4 (TNF receptor associated factor 4)
- TRAF5 (TNF receptor associated factor 5)

Further genes annotated to more specific terms (131):
A0A8V0XUV6, A0A8V0YHD2, A0A8V0YXK2, ADIPOQ, AKAP13, ALPK1, ANKRD17, BIRC8, C1orf106, CACTIN, CARD10, CARD11, CARD9, CASP10, CASP8, CAV1, CD200, CD36, CD40LG, CD74, CFLAR, CHUK, CTH, CWF19L1, CYLD,
DDRGK1, DDX1, DHX15, DHX36, EDA, EDA2R, EDAR, EIF2AK2, ERC1, ESR1, FADD, FAF1, FASLG, FBXO7, GAPDH, IKBKE, IKBKG, IL1RAP, IL1RL2, ILK, INSR, IRAK1BP1, IRAK2, ITCH, JMJD8,
LOC107051449, LOC121107581, LRRC19, LURAP1, LURAP1L, MAP3K13, MAP3K3, MAP3K7, MID2, MTDH, MYD88, NFAT5, NFKBIA, NFKBIE, NKIRAS1, NKIRAS2, NLRC3, NLRC5, NLRX1, NOD1, NR1D1, NUP62CL, OTUD7B, PARK2, PARP1,
PCASP1, PIAS4, PINK1, PPP2CB, PRDX3, PRKCB, PRKD1, PRL, PRMT2IP, RBX1, REL, RELA, RHOH, RIOK3, RIPK2, ROR1, S100B, SBNO1, SHARPIN, SIRT1, SIVA1, SLCO3A1, SNIP1, STAT1, TAB2,
TAB3, TANK, TAX1BP1, TERF2IP, TF, TFRC, TIFA, TIRAP, TLE1, TLR3, TLR4, TMEM173, TNFAIP3, TNFRSF11A, TNFRSF19, TNFSF10, TNFSF11, TNIP1, TRADD, TRAF2, TRAF3IP2, TRIM25, TRIM28, TRIM32, TRIM59,
TRIM8, TSPAN6, USP10, USP20, WDR62, ZC3H12A

GO term: regulation of canonical NF-kappaB signal transduction
Any process that modulates the canonical NF-kappaB signaling cascade.
Identifier: GO:0043122
Synonyms: regulation of I-kappaB kinase/NF-kappaB cascade; regulation of I-kappaB kinase/NF-kappaB signaling
Parent terms: is a regulation of intracellular signal transduction
Regulates: regulates canonical NF-kappaB signal transduction
Child terms with annotated genes: positive regulation of canonical NF-kappaB signal transduction (96); negative regulation of canonical NF-kappaB signal transduction (47)
